Organism: Candida tropicalis MYA-3404
Source: Gene Ontology annotations
Aspect: molecular function
Evidence codes: IEA electronic annotation

Genes annotated directly (1):
- CHO1 (CDP-diacylglycerol-serine O-phosphatidyltransferase): enables, IEA

GO term: diacylglycerol binding
Binding to a diacylglycerol, a diester of glycerol and two fatty acids.
Identifier: GO:0019992
Parent terms: is a lipid binding
